# PMC9314667-Table 1.xlsx-Regulons-EGR3 EGR3

Organism: Homo sapiens
Source: Enrichr library Rummagene transcription factors
Set type: gene sets mined from supplementary tables of open-access papers
Resource: https://rummagene.com/

Genes (138):
TPD52L1 NUP93 RXRG GPHN SCML4 FLT1 DUSP6 INTS3 KIF16B FKBP1C FKBP1A EGR1 ERBB3 KRABD5 A2M SSX1 NFATC2 IVNS1ABP TRIM2 LEF1 LRRK2 SLC20A1 FXYD3 COL4A1 SSX5
TBC1D14 CELSR2 RELL2 SSX2B PMEPA1 OTUD7B ARHGEF40 FXYD6P3 TLE3 UGGT2 FHDC1 DIRAS1 SLC2A3 RNF24 HAPLN3 ACP2 GAS7 BMP2K GTF2A1 TMTC2 NFAT5 SCRG1 HES1 TOR1AIP1 COL9A3
CBX4 FHIT SOX13 NIPAL2 ETV3 SSX8P TRPM3 PLEKHB1 RASGRF1 SSX4B SSX6P DAAM2 DMKN FOXO1 TSHZ1 TMEM181 ARMCX2 CNKSR2 COL19A1 PLEKHA4 UCN2 RLBP1 APOC1 EBF1 DNASE2B
TMEM135 ITPR3 PPP2R2B KAT2B ARHGAP15 LMCD1 SSX7 CD36 FBXO17 KLF9 AEBP1 PCSK2 WARS1 PRKAR1A TRPV2 LZTS1 EGR3 ITIH5 PHACTR1 APOD INPP5F SHC4 SFMBT1 SSX9P SSX3
DERL3 LBH CYTL1 DRC8 HYAL2 FAM81A PPM1A USP4 TMEM169 SSX4 ACAN GPR82 MPZ PCDH7 ZBTB9 MTSS1 PHLDA3 APOC2 FXYD6 TRIM33 BMPR1B PHETA2 MEX3C KDELR3 NDRG2
EXTL1 GLDC SCPEP1 HLA-DMB CXXC5 SSX2 SHROOM2 TIAM1 SLC2A14 SNTB1 PCDH1 FOXN2 CALR

Study: PMC9314667
